Organism: Homo sapiens
Source: Enrichr library CellMarker Augmented 2021
Set type: marker genes of a cell type
Resource: http://biocc.hrbmu.edu.cn/CellMarker/

Genes (9):
CD86, AICDA, CD38, CD19, TFRC, MME, MS4A1, TNFSF13B, CD28

Gene list: B cell:Blood
